Organism: Homo sapiens
Source: Enrichr library BioPlex 2017
Set type: proteins that physically interact with the named protein or belong to its complex
Resource: http://bioplex.hms.harvard.edu/

Genes (34):
ADAMTS2, ARSA, ARSB, ARSK, ATP12A, CACNA2D1, CCDC85C, CERCAM, CNTNAP3, DHPS, ECE1, FRAS1, HSD17B8, IL17RA, ITGA7, ITGA8, ITGAV, LAMA5, LOC100510688, LRP5, MAN2A2, NAGLU, NID2, NLGN2, NNT,
PCOLCE2, PLXNA2, POFUT4, POGLUT1, TCTN1, TOR3A, TUBA4A, TUBB3, TXNDC16

Gene set: SUSD4
